microRNA set: NONMMUG035084
Species: Mus musculus
Database: miEAA, NPInter mature

microRNAs (4):
- mmu-miR-205-5p
- mmu-miR-488-3p
- mmu-miR-500-3p
- mmu-miR-501-3p
